Bovine coronavirus strain Ontario: curated Gene Ontology annotations
Source: UniProt-GOA
Evidence codes: ISS sequence or structural similarity

sialate O-acetylesterase activity (molecular function, GO:0001681)
- HE (Hemagglutinin-esterase): enables, ISS
